Organism: Homo sapiens
Source: miEAA, miRPathDB GO Biological process mature

microRNAs (14):
- hsa-miR-1233-5p
- hsa-miR-140-5p
- hsa-miR-145-5p
- hsa-miR-146a-5p
- hsa-miR-200c-3p
- hsa-miR-205-5p
- hsa-miR-21-5p
- hsa-miR-3201
- hsa-miR-363-5p
- hsa-miR-4678
- hsa-miR-4791
- hsa-miR-574-3p
- hsa-miR-663a
- hsa-miR-6745

microRNA set: negative regulation of ERK1 and ERK2 cascade
